microRNA set: HOXA-AS3
Species: Homo sapiens
Database: miEAA, NPInter mature

microRNAs (21):
hsa-miR-6893-3p, hsa-miR-200c-3p, hsa-miR-3064-3p, hsa-miR-193b-3p, hsa-miR-29b-2-5p, hsa-miR-31-5p, hsa-miR-4644, hsa-miR-20b-3p, hsa-miR-185-3p, hsa-miR-429, hsa-miR-532-3p, hsa-miR-486-3p, hsa-miR-338-3p, hsa-miR-200a-5p, hsa-miR-29a-5p, hsa-miR-149-3p, hsa-miR-141-3p, hsa-miR-6504-3p, hsa-miR-200b-5p, hsa-miR-4306, hsa-miR-218-1-3p
